# SKI (SKI proto-oncogene)

Organism: Homo sapiens
Source: ChEA3 tissue library, other lower GI
Content: genes co-expressed with the factor in samples of this tissue

Co-expressed genes (300):
MTSS2, TTYH3, EMILIN1, RAI1, MLLT1, NDST1, TNRC18, DVL3, ABL1, MEGF8, SETD1B, NFIX, CAVIN1, ADGRA2, TNS1, BCL9L, ZMIZ1, AGRN, EPB41L1, PHF2, PRRC2A, ZNRF2P1, ACTN1, NYAP1, COL5A1,
DAG1, SPEG, MAML1, COL6A1, MEIS3P2, HCFC1, ADGRB2, RP11-958N24.1, PIEZO1, LTBP3, COL6A2, ZC3H7B, PLPPR3, COL16A1, RAVER1, PTGFRN, FAM168B, RBM15B, BRPF3, CIC, KHSRP, MEF2D, LDB1, NCS1, NCOR2,
GIPC3, KMT2D, TEAD3, VCL, C1orf198, DAB2IP, PIK3R2, SF3A1, SDC3, TRIM8, ARHGAP23, IRF2BPL, BAHCC1, MFAP4, FOXO6, RAPGEF1, PNMA1, PIP5K1C, PRRC2B, JPH2, ARHGEF40, COL4A2, SH3PXD2A, LRP1, RP11-350J20.9,
SRCAP, KCNMA1, TM9SF4, PABPC1, GRIK5, FGFR1, GNG8, CREBBP, CACNA1C, LLGL1, GLI2, LARP1, GNA12, CMIP, DCHS1, GNB1, SMTN, PKD1, JCAD, NACC2, LAMB2, MAP4, MYL9, DIP2C, HSPG2,
ZBTB4, SRF, POM121, LASP1, KCNH2, SUPT6H, FYCO1, PLXNA1, MAP7D1, ADD1, KDM6B, PI4KA, ADAM19, CYTH3, ATXN2L, MMP14, CASKIN1, FZD7, AMOTL2, DMPK, MSRB3, ARHGEF17, FOXF1, ABCA2, ELF4,
CACNA1H, FKBP9, AC005014.5, ANKRD52, FHL1, RASD2, RUSC2, ZFAND3, TCAF1P1, LAMP1, H1-10, CSRP1, PCNX3, NTN3, AFAP1, ZCCHC14, RNF44, NOTCH1, CNOT12, PRR12, SBF1, BRD1, THRA, MYH9, COL8A2,
ARID1A, PKD1P1, CRTC3, ALKBH5, IGDCC4, RIN3, MYH10, GLIS2, SLC41A1, NYNRIN, NECTIN1, GPR107, PBX2, IGSF9B, PXDN, COL13A1, MICALL1, EPHB4, QRICH1, HES4, MXRA5, LRP5, EHBP1L1, FILIP1L, TLN1,
SH3BP4, IP6K1, MN1, GLI3, CASC3, WIZ, GPR142, ASB2, JADE2, PLEC, HTRA3, CTDSP2, KLHL38, GRIN2D, SSTR3, NTN1, ZNF469, PLXNB3, FNDC1, EP400, LTBP4, FOXF2, STK35, FBRSL1, MEX3D,
KLHL29, APP, TENT4A, TP53I11, FNBP1, ZNF865, TRAF3, SORBS1, FAM219A, ARHGAP35, GJD3, TSPAN18, SORCS2, IGFBP5, COL1A2, POM121C, CHD3, FOXP4, SENP3, TAGLN, MAU2, CORO1C, PTPRS, CAMK2N1, DAAM2,
PITX1, SLC16A2, ATN1, H6PD, TNS3, CLIP2, SELENON, STAT5B, PDZRN3, HNRNPL, ADARB1, MRC2, NRP2, MMP2, KIRREL1, DIDO1, ARHGEF11, HOXC8, KDM5C, NRARP, SREBF2, ASIC1, DCAF5, SEPTIN8, TSPOAP1,
FBRS, HSPB1P1, SNX33, IGLON5, MIB2, STK40, CEP170B, RAB7A, PFN1P11, FZD8, EEF1A1P15, ITM2C, EFNB1, AMH, CXCL12, MPZL1, IRAG1, ULK1, HOXC6, TFDP1, GUCA1A, ANKRD63, CFL1P4, FLNC, MTCL2,
TEF, ARAP3, PCDHGB4, CTIF, WBP1L, EIF4G1, ABR, ACLY, SEC16A, ARAP1, SCRN1, ZFTA, TFE3, TSNARE1, TGOLN2, GSE1, HNRNPUL2-BSCL2, MAN2B1, SYNC, RHOJ, DCAF7, HEG1, REPIN1, DPYSL3, MTCL1
